Organism: Saccharomyces cerevisiae S288C
Source: Gene Ontology annotations
Aspect: cellular component
Evidence codes: IBA biological aspect of ancestor; IDA direct assay; IEA electronic annotation; IPI physical interaction

Genes annotated directly (8):
- BRE2 (Bre2p): part of, IPI with SWD1 PMID:11687631; IPI with SWD3 PMID:11687631; IPI with SET1 PMID:11687631; IPI with SWD2 PMID:11687631; 19 more
- SDC1 (Sdc1p): part of, IPI with SWD1 PMID:11687631; IPI with SWD3 PMID:11687631; IPI with SET1 PMID:11687631; IPI with SWD2 PMID:11687631; 17 more
- SET1 (histone methyltransferase SET1): part of, IPI with SWD1 PMID:11687631; IPI with SWD3 PMID:11687631; IPI with SWD2 PMID:11687631; IPI with SDC1 PMID:11687631; 19 more
- SHG1 (Shg1p): part of, IPI PMID:11742990; IPI with SWD1 PMID:11742990; IPI with SWD3 PMID:11742990; IPI with SET1 PMID:11742990; 12 more
- SPP1 (Spp1p): part of, IPI with SWD1 PMID:11687631; IPI with SWD3 PMID:11687631; IPI with SET1 PMID:11687631; IPI with SWD2 PMID:11687631; 19 more
- SWD1: part of, IPI with SWD3 PMID:11687631; IPI with SET1 PMID:11687631; IPI with SWD2 PMID:11687631; IPI with SDC1 PMID:11687631; 19 more
- SWD2 (WD-repeat containing protein SWD2): part of, IPI with SWD1 PMID:11687631; IPI with SWD3 PMID:11687631; IPI with SET1 PMID:11687631; IPI with SDC1 PMID:11687631; 18 more
- SWD3 (Swd3p): part of, IPI with SWD1 PMID:11687631; IPI with SET1 PMID:11687631; IPI with SWD2 PMID:11687631; IPI with SDC1 PMID:11687631; 18 more

GO term: Set1C/COMPASS complex
A conserved protein complex that catalyzes methylation of histone H3. In Saccharomyces the complex contains Shg1p, Sdc1p, Swd1p, Swd2p, Swd3p, Spp1p, Bre2p, and the trithorax-related Set1p; in mammals it contains the catalytic subunit (SETD1A or SETD1B), WDR5, WDR82, RBBP5, ASH2L/ASH2, CXXC1/CFP1, HCFC1 and DPY30.
Identifier: GO:0048188
Synonyms: COMPASS complex; Set1/COMPASS complex; Set1C
Parent terms: is a histone methyltransferase complex
